regulation of Rac protein signal transduction
Sus scrofa, Gene Ontology annotations

Any process that modulates the frequency, rate or extent of Rac protein signal transduction.

Identifier: GO:0035020
Parent terms: is a regulation of small GTPase mediated signal transduction
Regulates: regulates Rac protein signal transduction
Child terms with annotated genes: negative regulation of Rac protein signal transduction (2); positive regulation of Rac protein signal transduction (15)
Aspect: biological process
Evidence codes: IBA biological aspect of ancestor; IEA electronic annotation

Genes annotated directly (3):
- ARF6 (ADP ribosylation factor 6): involved in, IEA
- OGT (O-linked N-acetylglucosamine (GlcNAc) transferase): involved in, IEA
- KBTBD6 (kelch repeat and BTB domain-containing protein 6): involved in, IBA; IEA

Genes annotated directly: involved in, IBA (4):
- ARHGAP17 (Rho GTPase activating protein 17)
- CADM4 (cell adhesion molecule 4)
- KBTBD7 (kelch repeat and BTB domain containing 7)
- SH3BP1 (SH3 domain binding protein 1)

Further genes annotated to more specific terms (17):
ARHGAP24, ARHGAP44, ARHGEF2, CRK, CRKL, DAG1, FNTA, LAMA1, LRP4, MUSK, PIK3CB, PIK3CG, RASGRF1, SRC, TEK, TNS3, WNT5A
